Phenotype: Focal myoclonic seizure
Species: Homo sapiens
Database: Human Phenotype Ontology gene annotations
Description: A type of focal motor seizure characterized by sudden, brief (<100 ms) involuntary single or multiple contraction(s) of muscles(s) or muscle groups of variable topography (axial, proximal limb, distal). Myoclonus is less regularly repetitive and less sustained than is clonus.
Identifier: HP:0011166
Synonyms: Focal myoclonic seizures; Local myoclonic seizures; Localised myoclonic seizure; Localized myoclonic seizure; Partial myoclonic seizure; Partial myoclonic seizures
Parent terms: is a Focal motor seizure; is a Myoclonic seizure
Child terms with annotated genes: Focal seizure with eyelid myoclonia (1)

Genes with this phenotype in their diseases (18):
- ALDH7A1 (aldehyde dehydrogenase 7 family member A1): Pyridoxine-dependent-developmental and epileptic encephalopathy (ORPHA:3006, occasional)
- SDHAF1 (succinate dehydrogenase complex assembly factor 1): Isolated succinate-CoQ reductase deficiency (ORPHA:3208, occasional)
- SDHD (succinate dehydrogenase complex subunit D): Isolated succinate-CoQ reductase deficiency (ORPHA:3208, occasional)
- CACNA1D (calcium voltage-gated channel subunit alpha1 D): Primary hyperaldosteronism-seizures-neurological abnormalities syndrome (ORPHA:369929, frequent)
- GRIN2A (glutamate ionotropic receptor NMDA type subunit 2A): Landau-Kleffner syndrome (ORPHA:98818, occasional)
- KCTD7 (potassium channel tetramerization domain containing 7): Progressive myoclonic epilepsy type 3 (ORPHA:263516, frequent)
- POU4F1 (POU class 4 homeobox 1): Non-progressive cerebellar ataxia with intellectual disability (ORPHA:314647, frequent)
- HACE1 (HECT domain and ankyrin repeat containing E3 ubiquitin protein ligase 1): Spastic paraplegia-severe developmental delay-epilepsy syndrome (ORPHA:464282, occasional)
- SATB1 (SATB homeobox 1): KOHLSCHUTTER-TONZ SYNDROME-LIKE (OMIM:619229, 2/25)
- CAMTA1 (calmodulin binding transcription activator 1): Non-progressive cerebellar ataxia with intellectual disability (ORPHA:314647, frequent)
- SDHB (succinate dehydrogenase complex iron sulfur subunit B): Isolated succinate-CoQ reductase deficiency (ORPHA:3208, occasional)
- SDHA (succinate dehydrogenase complex flavoprotein subunit A): Isolated succinate-CoQ reductase deficiency (ORPHA:3208, occasional)
- POLG (DNA polymerase gamma, catalytic subunit): mitochondrial DNA depletion syndrome 4a (OMIM:203700, 1/3)
- PLPBP (pyridoxal phosphate binding protein): Pyridoxine-dependent-developmental and epileptic encephalopathy (ORPHA:3006, occasional)
- AP3D1 (adaptor related protein complex 3 subunit delta 1): Hermansky-Pudlak syndrome 10 (OMIM:617050, 1/1)
- GLUL (glutamate-ammonia ligase): developmental and epileptic encephalopathy 116 (OMIM:620806, 1/9)
- EXTL3 (exostosin like glycosyltransferase 3): Skeletal dysplasia-T-cell immunodeficiency-developmental delay syndrome (ORPHA:508533, occasional)
- PYCR2 (pyrroline-5-carboxylate reductase 2): PYCR2-related microcephaly-progressive leukoencephalopathy (ORPHA:481152, occasional)

Genes in whose patients this phenotype was looked for and not seen (1):
- RNU2-2 (RNA, U2 small nuclear 2): developmental and epileptic encephalopathy 119 (OMIM:621304, 0/1)

Further genes annotated to more specific terms (1):
- PIGA (phosphatidylinositol glycan anchor biosynthesis class A)
